Organism: Homo sapiens
Source: Human Phenotype Ontology gene annotations

Genes with this phenotype in their diseases (1):
- PEX26 (peroxisomal biogenesis factor 26): peroxisome biogenesis disorder 7A (Zellweger) (OMIM:614872, 1/1)

Phenotype: Elevated circulating tetracosanoic acid concentration
The concentration of tetracosanoic acid (a C24 straight-chain saturated fatty acid) in the blood circulation is above the upper limit of normal.
Identifier: HP:0034297
Synonyms: Elevated tetracosanoic acid concentration; Elevated tetracosanoic acid level; Elevated tetracosanoic acid level in blood; Increased tetracosanoic acid concentration; Increased tetracosanoic acid level; Increased tetracosanoic acid level in blood
Parent terms: is a Abnormal circulating fatty acid anion concentration
